muscle cell of abdominal 1 dorsal acute muscle 1
Drosophila melanogaster, FlyBase phenotype annotations (phenotypic class, or the anatomical structure affected)

Any muscle cell (FBbt:00005074) that is part of some abdominal 1 dorsal acute muscle 1 (FBbt:00058463).

Identifier: FBbt:00000640
Synonyms: A1 DA1 cell
Parent terms: is a muscle cell of A1-7 dorsal acute muscle 1; is a abdominal 1 dorsal acute muscle cell; part of abdominal 1 dorsal acute muscle 1

Genes whose perturbation gives this phenotype (3):
- htl (heartless): htl<80> PMID:9187139
- insc (inscuteable): insc<P49> PMID:9450926
- numb (numb): numb<1> PMID:9428422; numb<1> PMID:9450926; numb<3> PMID:9450926
